HSP90-CDC37 chaperone complex
Caenorhabditis elegans, Gene Ontology annotations

A protein kinase chaperone complex required for the proper folding, maturation and stabilization of target proteins (mostly signaling protein kinases, some steroid hormone receptors), usually during or immediately after completion of translation. The highly conserved, phosphorylated CDC37-Ser13 (vertebrates) or cdc37-Ser14 (yeast) is essential for complex assembly and target protein binding. CDC37-Ser13 (Ser14) is phosphorylated by Casein kinase II (CK2), which in turn is a target of CDC37 creating a positive feedback loop. Complex binding also prevents rapid ubiquitin-dependent proteosomal degradation of target proteins.

Identifier: GO:1990565
Parent terms: is a protein folding chaperone complex; part of cytoplasm
Aspect: cellular component
Evidence codes: IBA biological aspect of ancestor; IDA direct assay

Genes annotated directly (3):
- cdc-37 (Hsp90 chaperone protein kinase-targeting subunit;putative Hsp90 co-chaperone cdc37): part of, IDA PMID:20880838; IBA
- K07E8.6 (Cdc37 Hsp90 binding domain-containing protein): part of, IBA
- hsp-90 (Heat shock protein 90): part of, IDA PMID:20880838
